Compound: ML315 Analog
Species: Homo sapiens
Database: Probes & Drugs

Targets (5):
- CLK1 (CDC like kinase 1): biochemical pActivity 6.74
- CLK2 (CDC like kinase 2): biochemical pActivity 6.37
- CLK4 (CDC like kinase 4): biochemical pActivity 6.08
- DYRK1A (dual specificity tyrosine phosphorylation regulated kinase 1A): biochemical pActivity 6.28
- DYRK1B (dual specificity tyrosine phosphorylation regulated kinase 1B): biochemical pActivity 6.22
